Transcription factor: DMTF1 (cyclin D binding myb like transcription factor 1)
Species: Homo sapiens
Database: ChEA3 tissue library, other lower GI
Content: genes co-expressed with the factor in samples of this tissue

Co-expressed genes (300):
SF3B1, DDX17, OGT, TIA1, ZC3H11A, SMAD4, CEP95, CLK4, DHX15, CPSF6, ZNF655, XPO1, MATR3, MARCHF7, ZMYM2, TASOR, ZNF207, ZFP62, ZNF84, MBTD1, ZBTB1, SMARCAD1, HP1BP3, GPBP1, ZNF248,
ZDHHC17, INTS6L, SFPQ, RBM26, TENT2, SNX14, PTAR1, PAN3, MAP4K3, THOC1, YTHDC2, N4BP2L2, SPAG9, ZNF12, POLI, SP3, GPCPD1, PCMTD1, VPS54, UBE3A, ZNF638, FUBP1, MYSM1, NUP58, RASA1,
MFN1, HECTD2, PCMTD2, OGA, RCOR3, FBXO3, SLC35A5, BCLAF1, CASD1, MON2, TRIM33, ZNF33A, RCBTB2, ZFP28, UBA6, NPEPPS, C2CD5, FAN1, MIB1, TOP2B, CCDC14, FBXO11, PHF10, KANSL1L, TAS2R20,
BRAF, ALG10B, ZNF780B, WDR48, MED23, SMC6, ZNF146, PCNX4, TMEM168, NHLRC2, ATF2, ZNF75D, EFCAB7, ZNF37BP, ZNF354C, MTX3, WSB1, ZNF24, SENP6, PPIP5K2, MSANTD2, NKTR, ZNF510, MAP3K7, KLHL9,
RANBP6, RC3H2, WDR35, DPY19L2P1, ZNF514, SOS1, PRKD3, ZNF736, LEMD3, CREBZF, ZMYND11, IQCB1, XPO4, WDR26, PCF11, PTBP2, NUP54, ZBTB11, NUFIP2, USPL1, ZBTB44, PDCD6IP, CEP120, ZNF700, ZNF224,
SLC25A36, SS18, RANBP2, LATS1, TIGD7, KLHL12, ATP2C1, BTBD1, FHIP2A, TPP2, RPRD1A, LTN1, ZNF441, PDE7A, AKAP11, PDS5A, HACE1, PRPF39, CAPN7, HAUS6, RNF138, TRAPPC13, USP33, LONRF1, RBAK,
DDHD2, DZIP3, OSBPL9, UBA5, ZNF17, G3BP1, TAS2R14, SCFD1, GNPDA2, PRKAR1A, CGGBP1, EPS15, PAXBP1, CEP85L, UBA3, TRIM23, HBP1, GPR180, ZNF107, NFYA, NCBP1, FBXL3, ZFYVE16, BMI1, ADAM22,
ZFAND5, RASA2, MINDY3, TMED8, OXR1, MSL2, ZNF25, SMARCA5, PLEKHA8, SLC25A40, SNX13, EPM2AIP1, FNTA, ZNF709, TTC14, ZBTB33, TNKS2, SACM1L, RGPD6, TMEM106B, ZNF117, FNBP1L, IFT80, GABPA, ZNF711,
ZNF300, BIRC2, PUM2, AP1G1, RNF139, AGO4, ZC3H7A, SRSF6, ETAA1, WDR75, CHIC1, CH17-258A22.4, ATAD1, HECTD1, CDH12P2, SRSF10, RMP64, MAP4K5, UBE4A, CCNJ, POLR2B, DCAF16, KLHL7, UBN2, FAM111A,
DDX5, ZSCAN26, PAFAH1B1, FBXW2, CD46, CHML, WDR5B, ANGEL2, ORMDL1, ZNF41, IREB2, ZNF443, CBR4, UHRF2, MANEA, KATNAL1, STAG2, RBL2, CNOT6, AGPS, RBM12, APPBP2, MEX3C, G2E3, TCF12,
BRWD3, EPC2, ZBTB41, MED13, SPIN1, CHD1, DIS3, MAP3K2, ABCA11P, POT1, TBC1D4, CBFB, MAPK8, PPP6R3, ZNF594, COG3, ZNF182, GOLGA8N, NEDD1, DPY19L3, IMPACT, MIOS, ZNF644, IPO11, PPM1A,
CARF, RNF146, CMTR2, DCAF17, TUBE1, SLC30A9, TRAPPC6B, LRP6, ZFP1, MARCHF6, RFX3, HNRNPLL, FAR1, ZBTB26, GOPC, ZMYM1, DYRK1A, NSD3, RC3H1, FAM13B, AGL, USP37, UBE2D3, HNRNPU, CLK1
